Organism: Homo sapiens
Source: Harmonizome dataset GO Biological Process Annotations 2015
Set type: biological process

Genes (12):
- DMC1 (DNA meiotic recombinase 1)
- FANCD2 (FA complementation group D2)
- MAEL (maelstrom spermatogenic transposon silencer)
- MEI4 (meiotic double-stranded break formation protein 4)
- MEIOB (meiosis specific with OB-fold)
- MLH1 (mutL homolog 1)
- MRE11 (MRE11 double strand break repair nuclease)
- NDC1 (NDC1 transmembrane nucleoporin)
- SPATA22 (spermatogenesis associated 22)
- SPO11 (SPO11 initiator of meiotic double strand breaks)
- STRA8 (stimulated by retinoic acid 8)
- TERB1 (telomere repeat binding bouquet formation protein 1)

Gene list: synapsis
The meiotic cell cycle process where side by side pairing and physical juxtaposition of homologous chromosomes is created during meiotic prophase. Synapsis begins when the chromosome arms begin to pair from the clustered telomeres and ends when synaptonemal complex or linear element assembly is complete. (Gene Ontology, GO_0007129)
Link: http://amigo.geneontology.org/amigo/term/GO:0007129
